# PMC7923631-13046 2021 1890 MOESM1 ESM.docx-4-RNA-seq Total Up 180 1

Organism: Homo sapiens
Source: Enrichr library Rummagene signatures
Set type: gene sets mined from supplementary tables of open-access papers
Resource: https://rummagene.com/

Labelled up (36):
- ABHD17C (abhydrolase domain containing 17C, depalmitoylase)
- SDS (serine dehydratase)
- TFAP2A (transcription factor AP-2 alpha)
- BCL2L14 (BCL2 like 14)
- EMX1 (empty spiracles homeobox 1)
- TRIM54 (tripartite motif containing 54)
- RHPN2P1 (rhophilin Rho GTPase binding protein 2 pseudogene 1)
- RBPJL (recombination signal binding protein for immunoglobulin kappa J region like)
- ALDH3B2 (aldehyde dehydrogenase 3 family member B2)
- RHCG (Rh family C glycoprotein)
- TSPAN1 (tetraspanin 1)
- RHPN2 (rhophilin Rho GTPase binding protein 2)
- TNFSF18 (TNF superfamily member 18)
- MAP3K21 (mitogen-activated protein kinase kinase kinase 21)
- CHIT1 (chitinase 1)
- DNAJC5B (DnaJ heat shock protein family (Hsp40) member C5 beta)
- KCNK1 (potassium two pore domain channel subfamily K member 1)
- ANXA3 (annexin A3)
- STRA6 (signaling receptor and transporter of retinol STRA6)
- TRIM29 (tripartite motif containing 29)
- TNS4 (tensin 4)
- KRT17 (keratin 17)
- KIF18A (kinesin family member 18A)
- OTX1 (orthodenticle homeobox 1)
- CELSR3 (cadherin EGF LAG seven-pass G-type receptor 3)
- PRKCG (protein kinase C gamma)
- NECTIN4 (nectin cell adhesion molecule 4)
- COL10A1 (collagen type X alpha 1 chain)
- TMPRSS4 (transmembrane serine protease 4)
- SCEL (sciellin)
- APOC1 (apolipoprotein C1)
- B4GALNT3 (beta-1,4-N-acetyl-galactosaminyltransferase 3)
- NUSAP1 (nucleolar and spindle associated protein 1)
- POF1B (POF1B actin binding protein)
- PAX8 (paired box 8)
- PARD6B (par-6 family cell polarity regulator beta)

Study: PMC7923631
